Set: Lhx8
Species: Mus musculus (genes given as human orthologs)
Database: Harmonizome dataset JASPAR Predicted Mouse Transcription Factor Targets 2025
Description: LIM homeobox 8. The protein encoded by this gene is a member of the LIM homeobox family of proteins, which are involved in patterning and differentiation of various tissue types. These proteins contain two tandemly repeated cysteine-rich double-zinc finger motifs known as LIM domains, in addition to a DNA-binding homeodomain. This family member is a transcription factor that plays a role in tooth morphogenesis. It is also involved in oogenesis and in neuronal differentiation. This gene is a candidate gene for cleft palate, and it is also associated with odontoma formation. Alternative splicing of this gene results in multiple transcript variants. [provided by RefSeq, Jan 2012] (NCBI Entrez Gene Database, 431707)
Link: https://ncbi.nlm.nih.gov/gene/16875
Set type: transcription factor
Association: target gene-transcription factor associations predicted using known transcription factor binding site motifs
Measurement: association by computational motif search

Genes (1145):
SPIN2B, VN1R5, OR8K3, PRAMEF7, ZNF34, OR5B3, SYCP3, OR4C15, PRL, OR5P2, OR8G5, MSANTD5, DEFA6, SSX4B, OR8H3, OR14C36, CLDN34, EIF1AY, TAS2R14, OR4A16, CWC22, FBXW12, MRGPRX1, OR7G2, OR2AG2,
OR4B1, SPOP, OR7E24, KRTAP4-3, OR5T2, HSD3B1, ALYREF, IFNA7, OR5H15, PRSS2, OR5AC2, OR7D4, SLC22A9, SPATA31F1, RBMY1D, POTEA, OR5M9, OR14A2, OR10AG1, TAS2R10, OR5AL1, OR5AN1, SLCO1A2, SULT2A1, CYP3A5,
VN1R4, CCL21, PCDHA4, PCDHB5, OR5D18, MS4A6A, KRTAP10-11, CSTA, OR8D2, KLRC1, OR4K15, OR52N2, OR2AK2, OR4C11, APOBEC2, OR2AP1, OR5T3, OR5D3, OR4C46, NLRP4, FPR2, OR5M11, SERPINB3, OR5I1, OR5K4,
TAAR8, OR5W2, OR4C45, CHIA, SERPINB9, OR51F1, OR7A17, OR4D10, ZNF429, REG1B, OR2Y1, OR10A3, PMEL, OR5K3, CMC4, CATSPERE, ZNF724, CES1, OR4X2, OR4C16, H4C15, CES2, TAS2R13, OR8B12, CDC5L,
NAT8, GZMB, OR2H1, CRISP3, SIRPB1, RGS18, RHOG, OR7G1, CLEC2D, OR56A3, AKR1B10, FSHB, OR8B3, OR6C70, OR10Q1, WDR44, CLEC4C, OR6C76, SRP54, ITM2C, CHGA, OR2AJ1, RMDN2, CERKL, NEUROD1,
PRKAB1, RCBTB2, OR4S2, H2AL3, EPGN, ADD3, PHYHIPL, TSHB, OR52R1, ANKRD37, NLRP9, KRTAP4-5, PZP, IL11RA, OR9I1, LCE5A, CYP2A7, OR10W1, MPG, OR5B2, DEFB110, NMS, PCDHB4, OR6C1, OR8A1,
PCDHA9, ZNF780A, LPIN2, HNRNPC, OR5M1, TMEM213, OR13C3, H2BC4, SPAM1, PRR23B, ADH7, DRGX, MOGAT1, OR6C65, KHDC1L, GAL3ST3, GSTM1, CDH19, ZSWIM8, LDLR, ZFHX4, TRIM5, SLC10A2, UGT1A7, CCDC172,
SLC6A2, OR6C3, TBC1D1, BCLAF3, CHRNA5, TMEM225, SERPINB6, DCN, RAD51B, CD200R1, OR5L1, KTN1, TTC23, FEZF2, TAS2R4, CNGA1, PSTPIP2, TRAPPC3L, AP4S1, STYX, ALAS2, CACNA1D, OR4C6, ASB4, OR9G4,
VPREB1, ZNF652, AADAC, SFT2D1, SERPINB2, OR6N2, OR4L1, OR10Z1, OR10G6, TMEM260, OR2T7, PHF11, ANGPTL3, ST20-MTHFS, MRPL15, TCL1B, DDI1, LYG1, PCDHB7, OR5P3, OR10G9, TMEM126B, AADACL4, LSM10, ABCB7,
CDH10, PKHD1L1, PLA2G4C, ZKSCAN1, ARMCX1, TRAT1, OR11H4, MSRB2, NHLH2, HAO1, OR8I2, OR4F17, KRTAP3-3, OR4F29, OR9Q1, HAVCR1, ANKRD22, PPT1, OR10D3, OR2A12, SERPINA3, DEFB107A, OR2W1, KIFAP3, CD300LF,
ATP11B, S100A9, RLIG1, DEFB130B, APOL3, OR10P1, CTAG1B, DSG1, OR8G3, GPX4, KRT222, DHRS7C, GTF2H2C, CDKAL1, HIPK4, L3MBTL4, TPP2, SEPTIN11, OR52N5, MPLKIP, FRMPD4, SASS6, ACSM2B, OR9K2, JAGN1,
COPA, TEX13D, IL18RAP, OR13G1, SYNPO2, OR9A2, OR8U1, TAF7, ZNF212, MYRFL, EML6, PSMC1, PCDHB3, OR51G1, C5, OR2T5, LY96, MAB21L1, OR11G2, GTPBP1, OR11H7, OR4F6, SLC7A13, GNG5B, RFX8,
CENPL, GBP2, DARS2, CALM1, OR52N4, IL21, EPHA3, SIAH3, CDC25A, TNMD, COPB1, OR13C8, TCHHL1, MED27, ARAP2, OR2F2, TAMM41, DIPK1C, ALKAL1, RPAP2, HSD17B4, PRR9, TMX3, SENP2, CYLD,
ZNF233, NME7, TNFSF15, GLYAT, LIPI, BRCC3, PTP4A1, OR1N1, OR6K3, FMO4, IDI1, MTFR2, GP2, PCDHGA11, MBD3L5, QPCT, SH2D1B, ARL13B, CHRNA6, COPS3, GREM2, MMP12, MICA, SGCG, OR8K5,
GAPDH, NEU3, KRT28, LIPM, DMTF1, MRPL35, TCERG1, SPINK8, SALL4, TESK2, LPA, OR4P4, APOOL, OR5M3, CLXN, PDZK1, CD160, TMEM212, GPM6A, OR1J1, RDH16, RNASE3, ARID5A, C1S, MYEF2,
CD163, ACE2, NOAZFP, KBTBD6, ZNF507, BCAP29, LIPF, TOP3B, VMA22, LIPT2, OTUD6B, PGAP1, TFEB, SEMA3A, PLPP3, LY6S, RMP64, SLC60A2, MS4A7, PCDHGA8, SERPINB10, PCDHGB5, OR6X1, TBPL2, TAS2R46,
LANCL2, METTL21C, CCDC89, ITIH2, DPPA3, TES, OR10A2, TNK2, TM4SF4, LRRTM3, MAGEB16, ZNF850, AKR1E2, HIF1AN, ACOD1, TM9SF4, MMP27, COX17, MTERF2, DDX18, COPS6, BTLA, NIPSNAP3A, FAM32A, PCDHA1,
OR4Q3, VWA5A, FPGT-TNNI3K, DLGAP1, SULT1E1, ACBD7, MC2R, VLDLR, SPINK6, OR4F15, SCN2A, ING1, OR6K2, OR4A47, OR51S1, DEFB4B, GPR18, SMIM10L2B, SPOCK3, SYT16, CCDC32, SYSRN, ADORA3, TMIGD3, TMPRSS11D,
IAPP, GSTA5, SERPINB1, GRM5, PMCH, SP8, EDN1, OR3A1, CMTM2, ANG, OR2A1, YPEL1, RTL8C, AKAIN1, MRPL11, UBAP1L, OR7G3, SIL1, NME9, NYAP2, LPAR6, TMEM74, CABS1, LEPROT, N4BP2,
PRPS1L1, OR5M8, FHIT, SGMS2, KRTAP13-3, SP9, B3GNT5, LNX1, OR6B3, ARMCX3, SP5, OLFM4, GSPT2, PTRHD1, CYLC2, PPP4R3C, SPATA7, DNAH5, MTMR2, PPM1K, PKD2L2, KLK1, CCDC126, CYCS, TMEFF2,
MAGEA10, STX8, CRISP1, CACNB2, CLINT1, SLC35F6, IDI2, LRRC10, TCP10L, PCDHGA5, MFSD12, OR5D14, OR1B1, PXT1, MED30, OR51Q1, ADAM20, ACADL, FAM9B, GPR75-ASB3, COX16, SDF2, PRTG, QRFPR, VANGL2,
SIGLECL1, GPR75, FABP9, ZRANB1, ATP6AP2, OR8D1, ZNF25, POP5, GPX1, MIOX, CWF19L2, CSN1S1, SUCLG1, KMT5C, ALG3, LGALS12, SMIM17, ABCB5, MKNK1, LRRC19, ZNF146, NEDD9, PCDHGA7, IL36R, BPIFB6,
SLC14A2, AASDH, LRRC47, ITGBL1, A3GALT2, AURKB, OR6C75, MANBAL, DEFB113, AGR2, ZNF536, KCNH8, GABRG1, TTC34, CD36, IQCB1, GMPR2, TCEAL6, JCHAIN, ATOH7, LUM, APEX2, SLC16A4, MTDH, ROBO3,
ENAM, ZNF282, MBD1, ANXA10, CNOT7, FMR1NB, KDM4C, SLC48A1, BAZ1A, GRAMD2B, LOC107987479, EEF1AKMT4, RPL36AL, SLC17A6, IBSP, F13B, NTN1, OSGEPL1, LRRC18, PTH2R, FBXO46, RNF121, IMMP2L, MTPAP, NOX4,
OR13J1, COL11A2, DEFB116, TRIM22, SLC24A4, IL36RN, FSTL5, SLC28A1, ATP6V0D2, OR10G3, ANXA3, M6PR, ASCL4, DHX32, ANKRD40, MAD1L1, RBM4, OR52W1, FSD2, NUDT1, CSMD3, ARHGAP36, AVEN, CCNB3, ZNF207,
CLEC12A, LRGUK, MBNL1, RBBP5, DTHD1, PTPRQ, C1QL2, OR2D3, OR10X1, LOC112694756, TENT5D, OR8U3, XNDC1N, OR5J2, AGAP2, SERPINI2, ASTL, IL18, PKIG, WDR49, RBMXL1, BRD3, MRPL40, AK9, BCAS2,
DGKB, MACC1, OR2B11, CHD9, OR4C12, POC5, EPC2, PDLIM3, DCBLD2, MRPL41, SCG2, ENPP3, SLC4A10, PCDHB14, WDR38, PIK3CG, SLPI, SSBP3, APOLD1, NPVF, AVPR1A, MINDY4B, ZNF655, PFN4, BLOC1S6,
GPR65, SMIM12, SUCNR1, TMEM69, RORC, SNRPB2, ZBED3, KIF18A, TGM7, IGFN1, METTL15, POLR1B, SMCO3, SPAG6, CLEC16A, SFMBT2, MS4A14, TGIF2LY, SLC26A1, OR11H6, SYCP2, PCDHA8, CCR1, COL3A1, YIPF7,
OPALIN, TC2N, DIAPH2, DYNC1I2, SPATA13, GLIPR1, HAND2, RNASEH2B, CDK20, NEDD8, LMOD3, OGT, OR2V2, RETNLB, AQP4, CLK4, RAB39B, KCNJ13, VPS37C, ADAM21, GATC, SERPINC1, IL17D, KRTAP13-2, EMC9,
STK36, ASNS, LUZP2, ATG4C, CNOT6L, LBX1, NUDT12, TRIM44, TMEM72, RPL23A, KRTAP4-12, HINFP, CCT4, FABP2, TYRP1, AADACL2, WT1, CRISP2, SPESP1, TINAGL1, MGAM2, CD40LG, HAVCR2, IMPA1, UHMK1,
TRIAP1, SRMS, MCM10, DZANK1, RBBP9, TMEM92, KCNAB1, SSBP1, ADAR, BDP1, RNF25, THOC1, LAP3, AP5M1, OR10C1, MRPS35, FAM228B, OR52E4, ZNF446, NFIB, NBDY, DENND10, CATSPERH, EVI2A, TTC29,
DNPH1, SPTA1, DAW1, OR4D5, VWF, IGSF1, IFRD1, MAPK1IP1L, GPKOW, CCDC179, CHURC1, SLC52A3, ODAM, MPZL2, MIA3, OR4D11, NONO, NSFL1C, NEUROD6, ABCA4, DDX23, MAGED4, HMGN5, TMEM217, INS,
IMP4, RAP2B, TMEM100, MYBPC1, KRT25, BLZF1, DPEP2, EGFL7, ABCC2, GZF1, PTER, FAM170A, ACOT9, ACP6, RERG, BPHL, SLC12A9, ST3GAL5, CHURC1-FNTB, LAMTOR4, MRPS31, ZNF609, POLG2, NTS, KNL1,
PEDS1, RASL11A, CAPZA1, HCFC1R1, DRD3, KLHL8, CNPY4, NAV2, TAF6, OR51F2, SLITRK1, PIK3C2G, CLCA4, NDUFAF1, DPY30, METTL18, CENPW, TAF1B, METTL2B, RPLP1, INTU, SPINK5, CCKAR, ISOC2, CUL2,
FCER2, TMEM232, OR2L13, HSPA9, TRIM31, GRAMD1C, EIF4E, PLPPR2, FIRRM, SCPPPQ1, STRC, EOMES, ATP7B, MPHOSPH8, BCL2L15, ZNF750, RBM22, SPATA9, HDGF, CRISPLD1, PCDHA10, KLK12, HELQ, APBB1IP, TMBIM1,
POLR3B, NKX1-1, MRPS18C, PCP2, RGS16, NUP93, ATP6V0A1, PHOSPHO2, FZD2, PATE3, NCKAP5, POT1, GEMIN5, BPIFC, NWD2, PRR27, ETV3, CLCN7, CDK16, OC90, G2E3, TGFBRAP1, SNRNP27, PLSCR4, OR12D3,
D2HGDH, GFAP, ANKEF1, SLC26A7, COLEC10, LURAP1L, SMARCAD1, RLBP1, RTCA, PCDHA5, MEDAG, RNF113A, LENG8, CYB5B, KTI12, GTF2E2, KGD4, SFT2D3, RPL28, MALRD1, HIKESHI, CFAP210, OPN1MW3, POC1B, OR14J1,
SLC4A4, ABCB1, MRPL13, SLC6A16, ACOX3, BAIAP2, VAPB, PMEPA1, NUP43, TNRC6A, OR52B4, OR5F1, SSMEM1, ARHGAP32, PCLO, MAGEB5, LRP10, GPATCH4, MVB12A, GRID2, STX12, STX18, OR2T6, PCLAF, RACK1,
CCDC194, MSL3B, SERPINB8, FIS1, KLHL20, HOXB3, DIRAS2, RPLP2, MATR3, DYNLT2, NUCKS1, RGS6, LZIC, BMS1, MUC15, DENND4A, FBXL5, EXOSC4, A1CF, CLHC1, NMNAT1, BRCA1, EHBP1, PCDHB6, OR5B12,
MRPL45, PTPRB, TOPBP1, ID3, TMEM119, ASB8, GCA, RCAN3, LRRC37A2, ZNF428, SPATA4, ADAMDEC1, KRTAP24-1, SEMG2, CLCA2, FOXG1, STX6, RRAGC, OR51B6, SLAMF6, RBM47, TTR, SFTPA2, SCAND3, DCTN3,
MAML2, ZNF334, CALB1, PCDH18, P2RY14, IRGM, ARMCX4, DEFB105B, TRDN, ERMARD, STK4, UBE2V2, OR4K1, TAS2R7, GLIPR1L2, MRPS33, RPN2, STX19, OR9G9, OR2T8, SND1, SELENOP, GSDMC, ADCY8, PCDHAC2,
KCTD14, MYLK3, LYN, FCRL1, PDCD1LG2, CCDC181, AMIGO2, PLAT, CCL27, PCED1B, GAL3ST4, ENDOG, FBXO34, MORC2, IL17F, OR5A1, HRK, IL23R, OR5AS1, BTF3L4, TNFSF4, RNF7, NAPG, PNKD, ZSCAN26,
FNDC7, ASB17, RAB18, MAGEB18, SLC22A16, PEX2, PIK3C3, PRKCI, SLC11A2, DIPK1B, MARCHF2, OLR1, CLPTM1, PPP1R1C, ATP6V1H, RCOR1, ATP5F1B, SELENOT, SMIM40, COX5A, TYR, RAD54B, CD59, LAPTM4B, TRIM25,
FUNDC2, DAND5, PPP1R3G, SPTSSB, PRDM1, CYP7A1, ENSA, CYP4F12, SHCBP1L, MUSK, OR52A5, CTBS, NKX2-5, B3GLCT, POU2AF2, OR10S1, GFRAL, CDH12, OGFRL1, LPAR4, ANGPTL1, TET3, ELL2, GRXCR2, KLRK1,
RPL22L1, LSM14A, MAPKAP1, PDE1A, CCR3, HEY2, JPT2, PLA2G2D, TRAK2, ANP32A, SEL1L, CD55, TUBB, KERA, PLSCR1, BLVRA, UBOX5, RBM8A, STRADB, TAS2R42, IFT52, GALNT5, RPEL1, AFAP1, ASPM,
INHBA, RNF150, ACTL10, IL1RAPL1, ZIC3, RBM42, FASTKD5, FMO1, TAS2R60, OR10H2, SELENOI, SMIM39, DCT, BGLAP, CELF1, HMGXB4, ZRSR2, MAGEB6, AMBN, POLR2K
